# receptor antagonist activity

Organism: Gallus gallus
Source: Gene Ontology annotations
Aspect: molecular function
Evidence codes: IBA biological aspect of ancestor; IEA electronic annotation

The activity of a gene product that interacts with a receptor to decrease the ability of the receptor agonist to bind and activate the receptor.

Genes annotated directly (7):
- ASIP (agouti signaling protein): enables, IEA
- DKK2 (dickkopf WNT signaling pathway inhibitor 2): enables, IBA
- DKK3 (dickkopf WNT signaling pathway inhibitor 3): enables, IBA
- LOC100858629 (dickkopf-related protein 1-like): enables, IBA
- LRPAP1 (LDL receptor related protein associated protein 1): enables, IEA; IBA
- WFIKKN1 (WAP, follistatin/kazal, immunoglobulin, kunitz and netrin domain containing 1): enables, IBA; IEA
- WFIKKN2 (WAP, follistatin/kazal, immunoglobulin, kunitz and netrin domain containing 2): enables, IBA; IEA

Further genes annotated to more specific terms (1):
- FST (follistatin)

Identifier: GO:0048019
Parent terms: is a signaling receptor inhibitor activity
Child terms with annotated genes: activin receptor antagonist activity (1)
